Disease: acute pyelonephritis
Species: Danio rerio
Database: Alliance of Genome Resources disease annotations
Identifier: DOID:559
Parent terms: is a pyelonephritis
Evidence codes: IEA electronic annotation

Associated genes (5):
- cxcl8a (C-X-C motif chemokine ligand 8a): implicated via orthology, IEA based on CXCL8 (Hsa)
- cxcl8b.1 (C-X-C motif chemokine ligand 8b, tandem duplicate 1): implicated via orthology, IEA based on CXCL8 (Hsa)
- cxcl8b.3 (C-X-C motif chemokine ligand 8b, tandem duplicate 3): implicated via orthology, IEA based on CXCL8 (Hsa)
- cxcr2 (C-X-C motif chemokine receptor 2): implicated via orthology, IEA based on CXCR2 (Hsa)
- rbp4 (retinol binding protein 4, plasma): marker via orthology, IEA based on RBP4 (Hsa)
